# myenteric

Organism: Homo sapiens
Source: Harmonizome dataset GeneRIF Biological Term Annotations
Set type: biological term
Association: gene-biological term associations from literature-supported statements describing functions of genes
Measurement: association by literature curation

Genes (19):
VIP TARDBP PANX1 HTR3C ANO1 GFRA2 NTF3 GFRA1 KIT OXT RET TLR4 HEPH HTR3E NOS1 HTR3D CHAT HAND2 GPR55
